# polysomal ribosome

Organism: Homo sapiens
Source: Harmonizome dataset GO Cellular Component Annotations 2023
Set type: cellular component
Association: gene-cellular component associations from curated gene annotations
Measurement: association by literature curation

A ribosome bound to mRNA that forms part of a polysome. (Gene Ontology, GO_0042788)

Genes (29):
RPL36AL, NR0B1, LARP1, RPL7A, RPL8, RPL39, RPS21, RPL41, NUFIP2, RPL24, BTF3, RPL31, EIF3H, RPL36, RPS29, DHX9, RPS23, RPL11, RPL10A, RPL6, RPL18A, RPS26, LARP4B, RPL30, RPS28,
RPL32, RPL18, RPL19, RPL38

Link: http://amigo.geneontology.org/amigo/term/GO:0042788
